Organism: Homo sapiens
Source: Human Phenotype Ontology gene annotations

Genes with this phenotype in their diseases (1):
- FLNA (filamin A): Melnick-Needles syndrome (OMIM:309350, 1/1)

Phenotype: Sparse upper eyelashes
Identifier: HP:0040050
Synonyms: Hypotrichosis of upper eyelashes; Partial absence of upper eyelashes
Parent terms: is a Sparse eyelashes; is a Abnormality of upper eyelashes
